SEZ6L (Homo sapiens): relations recorded in curated interaction databases

SEZ6L interacts with APP (IntAct/BioGRID) [PMID 26960425]; GPRASP2 (IntAct/BioGRID) [PMID 32296183]; MYADM (BioGRID) [PMID 33961781]; PTPRD (BioGRID) [PMID 33961781]; PTPRS (BioGRID) [PMID 33961781]; RSPH1 (IntAct) [PMID 35914814]; SNX17 (BioGRID) [PMID 33961781]; TRIM24 (BioGRID) [PMID 31753913]; UBQLN1 (IntAct/BioGRID) [PMID 32296183]; UBQLN2 (IntAct/BioGRID) [PMID 32296183].